Prunus domestica: curated Gene Ontology annotations
Source: UniProt-GOA
Evidence codes: IDA direct assay; IMP mutant phenotype; IPI physical interaction; ISS sequence or structural similarity

defense response to virus (biological process, GO:0051607)
- eIF(iso)4E (Eukaryotic translation initiation factor isoform 4E): involved in, IMP PMID:23382802

protein binding (molecular function, GO:0005515)
- eIF(iso)4E: enables, IPI with UniProtKB:P13529-PRO_0000040321 PMID:23382802

cytoplasm (cellular component, GO:0005737)
- eIF(iso)4E: located in, IDA PMID:23382802
- eIF4E (Eukaryotic translation initiation factor 4E-1): located in, ISS

nucleus (cellular component, GO:0005634)
- eIF(iso)4E: located in, IDA PMID:23382802
- eIF4E: located in, ISS
